ATP-dependent DNA/DNA annealing activity (GO:0036310)
Mus musculus, miEAA, GO Annotations indirect mature

microRNAs (1):
mmu-miR-138-5p
